# superpathway NAD/NADP - NADH/NADPH interconversion

Organism: Saccharomyces cerevisiae
Source: YeastCyc, ConsensusPathDB

Genes (13):
ALD2, ALD3, ALD4, ALD5, ALD6, HFD1, IDP1, IDP2, IDP3, POS5, UTR1, YEF1, ZWF1
